HS934T SKIN
Homo sapiens, Enrichr library Cancer Cell Line Encyclopedia

Set type: genes highly expressed in a cancer cell line relative to other lines
Resource: https://portals.broadinstitute.org/ccle/home

Genes (125):
AK5, PEAK1, OLFML2B, OLFML1, ADAM12, CCN5, ENPP1, C11orf87, DGKI, HSPB6, DOK5, MFAP5, PRELP, SGCD, SBSN, RCN3, COL8A2, MEDAG, ACAN, PAMR1, LRRN4CL, JCAD, SOCS5, FNDC1, LRRC2,
LOC100505491, NAALADL1, HSPB7, GREM1, ELN, FAM20A, CLEC14A, LRP1, CD248, TRH, RAI2, CRLF1, LOC152742, PLCD1, BST1, CMKLR2, PTGIS, MKX, ESM1, LAMA2, COL6A2, CLEC3B, PODN, TMEM204, CPXM2,
CCL13, COL6A1, HAS1, ADAMTS2, ARSB, RGMB, EBF2, LOC100507632, POSTN, MAB21L2, LTBP2, TBX18, NFATC4, F2RL2, GREM2, HAS2, P4HA3, ADCY4, LINC00619, PRRX1, STMN2, TRPC4, LOC100134259, MYPN, PRG4,
CHI3L1, MXRA8, IQGAP3, KCNK2, ISLR, RNH1, COX7A1, ZNF469, SYNE1, KRTAP1-5, CXCL12, DCN, ENTPD5, CCDC89, PDGFRA, BMPER, PCDH18, NEGR1, CTSK, SCUBE3, PSG5, COL5A3, FGF5, PENK, LOC100507165,
KRT34, COMP, ABI3BP, SCRG1, THBS4, OSR1, MRGPRF, EBF3, LOC100132987, NFASC, SULF1, SFRP4, EPG5, SLC8A1, ADAMTSL1, SEMA7A, GDF5, ITGBL1, NPR3, FGF7, PRRX2, MEOX2, HHIP, TMEM119, PLAC9
